Gene list: factorbb
Species: Homo sapiens
Database: Harmonizome dataset GeneRIF Biological Term Annotations
Set type: biological term
Association: gene-biological term associations from literature-supported statements describing functions of genes
Measurement: association by literature curation

Genes (7):
ANGPT2 IL6 PDGFB PDGFRB PSAP STAT3 TNF
